# Silverman-Handmaker type dyssegmental dysplasia

Organism: Rattus norvegicus
Source: Alliance of Genome Resources disease annotations
Evidence codes: IEA electronic annotation

An osteochondrodysplasia characterized by short-limbed dwarfism, anisospondyly, and neonatal lethality that has material basis in autosomal recessive inheritance of homozygous or compound heterozygous mutation in the gene encoding perlecan (HSPG2) on chromosome 1p36.

Associated genes (1):
- Hspg2 (heparan sulfate proteoglycan 2): implicated via orthology, IEA based on HSPG2 (Hsa), Hspg2 (Mmu)

Identifier: DOID:0090032
Synonyms: anisospondylic camptomicromelic dwarfism; anisospondylic camptomicromelic dwarfism, Silverman-Handmaker type; DDSH; Dyssegmental dwarfism; Dyssegmental Dwarfism, Silverman-Handmaker Type; dyssegmental dysplasia
Parent terms: is a autosomal recessive disease; is a osteochondrodysplasia; is a Dwarfism
